mucoepidermoid carcinoma
Homo sapiens, Alliance of Genome Resources disease annotations

A carcinoma that is characterized by the presence of cuboidal mucous cells, goblet-like mucous cells, squamoid cells, cystic changes, and a fibrotic stromal formation.

Identifier: DOID:4531
Synonyms: MEC; mucoepidermoid carcinomas
Parent terms: is a carcinoma; is a Mucoepidermoid Tumor
Evidence codes: IDA direct assay; IEP expression pattern

Associated genes (3):
- CDH1 (cadherin 1): implicated, IDA PMID:15999364
- CXCR4 (C-X-C motif chemokine receptor 4): marker, IEP PMID:28772134
- DNMT1 (DNA methyltransferase 1): marker, IEP PMID:15999364
